adult pars lateralis
Drosophila melanogaster, Alliance of Genome Resources curated wild-type expression

Pars lateralis of the adult. It is found lateral to the superior lateral protocerebrum (Ito et al., 2014).

Identifier: FBbt:00110652
Synonyms: PL; rSLPl
Parent terms: is a pars lateralis; part of cell body rind of adult protocerebrum; part of adult lateral brain cell body rind

Genes expressed here (4):
- apt (apontic): (adult stage, immunohistochemistry) PMID:23447613; (adult stage, in situ reporter) PMID:23447613
- Atg16 (Autophagy-related 16): (adult stage, in situ reporter) PMID:27708416
- Crz (Corazonin): (adult stage, immunohistochemistry) PMID:23447613
- CycA (Cyclin A): (adult stage, in situ reporter) PMID:26096977
